Organism: Homo sapiens
Source: Alliance of Genome Resources disease annotations
Evidence codes: IAGP association of genotype and phenotype; IEA electronic annotation

Associated genes (1):
- GLI3 (GLI family zinc finger 3): implicated, IAGP PMID:24736735; IAGP PMID:15739154; IAGP PMID:10441342; 2 more | implicated via orthology, IEA based on Gli3 (Mmu)

Disease: Greig cephalopolysyndactyly syndrome
An acrocephalosyndactylia that has material basis in mutation in the GLI3 gene which results in abnormal development located in limb, located in head, located in face.
Identifier: DOID:14761
Synonyms: cephalopolysyndactyly syndrome; GCPS; Greig cephalopolysyndactyly (GCPS) syndrome; Greig syndrome; polysyndactyly with peculiar skull shape; polysyndactyly with peculiars skull shape
Parent terms: is a autosomal dominant disease; is a acrocephalosyndactylia; is a syndrome
